Organism: Homo sapiens
Source: Enrichr library Enrichr Users Contributed Lists 2020
Set type: gene lists contributed by users
Resource: https://maayanlab.cloud/Enrichr

Genes (171):
CC2D2A IL2RG ARID4A PIGL TCEAL3 OSCP1 RBL2 SERPINF1 CHN2 WDR47 AK8 STRIP2 LBH PSMB9 DRC2 TSPYL4 RBM41 DZANK1 TTC16 SLC4A5 PGLYRP2 CD2 STAT1 BEX2 GRAP2
CDKN1B TRIM21 GSTT2B USP11 CHAD CD7 THADA COL14A1 NAP1L3 HEPACAM2 IFT57 PDGFRL GPRASP1 DIXDC1 ZC3H12B ECM2 ZBED6 RP1 HS3ST6 ARL10 CST3 TCP11 GPRIN3 LSP1 GBP4
ALMS1 GAMT CCL22 KNDC1 CEP70 GTF2I LRRC56 ENOX2 WDR19 CNTN4 BEX1 CCDC28A ARMC3 GPC6 GBP3 IFT80 FAM120B C1QTNF3 PTPRCAP WDR93 PRDM16 OLFML2A SLC7A2 TTC29 FYN
TCEAL1 HMGCS2 ZGPAT KLRK1 FMOD SLC10A5 SCIN RD3 KLRC4-KLRK1 SPAG8 EPM2AIP1 ARHGAP30 DTX3L KANSL1 TPK1 ZMYND10 EML2 RPS6KA6 XCR1 ASB13 FAM149A ASGR1 SYNE1 INTS3 MAGI2
CYB561A3 PLA2G2D RTP4 TOX3 MOV10 UBXN2B ENTPD8 TTC21B TCEAL5 MAP2K6 NPHP4 P4HTM GSTM3 WDPCP RRAGB CXCR6 STK4 WIF1 CCDC181 ARMCX5-GPRASP2 IFT140 OPRD1 ESPN ZMAT1 GBP7
SAXO4 CYB5D1 MPPE1 ANTXR2 ATP6V1B1 GPRASP2 UBA7 GBP1 NECAB2 CD83 TSIX RGS22 IFT122 LPAR5 SLC6A15 PIK3AP1 LHPP AGT INPP4B KIF6 TNFRSF14 CHADL RUVBL2 PPEF2 BTBD2
RCN3 FMO5 CD207 CCL5 CD96 FBXL13 TBC1D30 GSTT2 BCO2 STXBP4 CCDC146 HYDIN CCDC171 TRAF1 NEK1 IL16 GBP2 IL12B TSPAN32 TEKT3 TDRD9

Gene list: Down in cancer, dataset: 8068aef20eac354647eff94e99973c7a
